Gene list: Steroid Hormone Biosynthetic Process (GO:0120178)
Species: Homo sapiens
Database: Enrichr library GO Biological Process 2026
Set type: genes annotated to a Gene Ontology biological process
Resource: http://www.geneontology.org/

Genes (24):
AKR1B1, AKR1B15, CYP11A1, CYP11B1, CYP11B2, CYP17A1, CYP19A1, CYP21A2, HSD17B1, HSD17B11, HSD17B2, HSD17B3, HSD17B6, HSD17B7, HSD17B8, HSD3B1, HSD3B2, MED1, SERPINA6, SRD5A1, SRD5A2, SRD5A3, STAR, TSPO
